Organism: Homo sapiens
Source: Harmonizome dataset HMDB Metabolites of Enzymes
Set type: metabolite
Association: protein-metabolite associations by manual literature curation
Measurement: association by literature curation

Genes (108):
DGKI, KSR2, PRKD3, PLCD1, MYO9B, VAV2, PLCG1, ARAF, PLCH1, UNC13A, PRKCB, DGKA, DGKQ, LIPE, CIT, ROCK1, ARHGEF2, UNC13C, DGKH, DGKD, PRKCG, PRKCQ, KSR1, TRPC6, TRPC3,
PNLIP, PLCZ1, LPL, DEF8, PLCB4, LIPF, LIPC, PRKCA, PLPP1, DGKB, ROCK2, PNPLA3, AWAT1, DAGLA, SLC27A1, CDS2, DGAT2L6, DGKK, PLCE1, CDC42BPA, ARHGAP45, CEL, RASGRP1, PRKCZ, PITPNM1,
PLCB3, PNLIPRP3, GMIP, PLEKHM3, MOGAT3, PLCB2, ARHGAP29, DGKG, MOGAT1, STAC3, CDC42BPB, PLEKHM1, PLCD3, PRKD2, VAV3, PNLIPRP1, RAPGEF2, CDC42BPG, PLPP3, PNPLA2, PNPLA4, ARHGEF28, TNS2, PRKCI, PNLIPRP2,
RASGRP2, PCYT1A, PRKD1, PRKCH, DAGLB, LIPG, CHPT1, PRKCE, SGMS1, UNC13B, AGK, RASSF1, DGAT2, PGS1, BRAF, PRKCD, DGAT1, TRPC7, PLPP2, PLCB1, PLCD4, AWAT2, CDS1, PLCH2, CDIPT,
MOGAT2, RAF1, AKAP13, SGMS2, DGKE, GAL3ST1, RASGRP4, PLCG2

Set: DG(14:1n5/0:0/20:4n3)
Link: http://www.hmdb.ca/metabolites/HMDB56152
